Organism: Homo sapiens
Source: Harmonizome dataset GeneSigDB Published Gene Signatures
Set type: PubMedID
Association: gene-PubMedID associations by PubMedID of publication reporting gene signature
Measurement: association by data aggregation

Genes (55):
- ALDOC (aldolase, fructose-bisphosphate C)
- ANKS1B (ankyrin repeat and sterile alpha motif domain containing 1B)
- AQP1 (aquaporin 1 (Colton blood group))
- AREG (amphiregulin)
- ARHGAP24 (Rho GTPase activating protein 24)
- CDH1 (cadherin 1)
- CLDN7 (claudin 7)
- COXFA4L3 (cytochrome c oxidase associated subunit FA4L3)
- CRLF2 (cytokine receptor like factor 2)
- CSN3 (casein kappa)
- CTNND2 (catenin delta 2)
- CYB5R3 (cytochrome b5 reductase 3)
- CYP1B1 (cytochrome P450 family 1 subfamily B member 1)
- DCAF12L1 (DDB1 and CUL4 associated factor 12 like 1)
- DSP (desmoplakin)
- EFNA5 (ephrin A5)
- ELF5 (E74 like ETS transcription factor 5)
- ENO3 (enolase 3)
- ESRP1 (epithelial splicing regulatory protein 1)
- FGF13 (fibroblast growth factor 13)
- FZD3 (frizzled class receptor 3)
- GCK (glucokinase)
- GSDMD (gasdermin D)
- GVINP1 (GTPase, very large interferon inducible pseudogene 1)
- HSD17B11 (hydroxysteroid 17-beta dehydrogenase 11)
- IGFBP5 (insulin like growth factor binding protein 5)
- KCNK1 (potassium two pore domain channel subfamily K member 1)
- KHDRBS3 (KH RNA binding domain containing, signal transduction associated 3)
- KLHL30 (kelch like family member 30)
- KNG1 (kininogen 1)
- KRT7 (keratin 7)
- LAD1 (ladinin 1)
- LTBP2 (latent transforming growth factor beta binding protein 2)
- MAL (mal, T cell differentiation protein (MAL blood group))
- METTL24 (methyltransferase like 24)
- MGST1 (microsomal glutathione S-transferase 1)
- MYLK (myosin light chain kinase)
- NDRG4 (NDRG family member 4)
- NGFR (nerve growth factor receptor)
- NKX1-2 (NK1 homeobox 2)
- OCIAD2 (OCIA domain containing 2)
- PARM1 (prostate androgen-regulated mucin-like protein 1)
- PEG3 (paternally expressed 3)
- PLA1A (phospholipase A1 member A)
- PLAC9 (placenta associated 9)
- PLAGL1 (PLAG1 like zinc finger 1)
- PTGS1 (prostaglandin-endoperoxide synthase 1)
- RASAL2 (RAS protein activator like 2)
- RIOK2 (RIO kinase 2)
- SULF2 (sulfatase 2)
- TF (transferrin)
- THOC1 (THO complex subunit 1)
- TMEM40 (transmembrane protein 40)
- TPH2 (tryptophan hydroxylase 2)
- WIZ (WIZ zinc finger)

Gene set: 19395651-TableS1b
Study: PMID:19395651
Link: http://genesigdb.org/genesigdb/signaturedetail.jsp?signatureId=19395651-TableS1b
